Gene set: HP_EYELID_MYOCLONIA_SEIZURE
Species: Homo sapiens
Database: MSigDB 2026.2.Hs, Human Phenotype Ontology
Description: Eyelid myoclonia seizure. An eyelid myoclonia seizure is a type of generalized myoclonic seizure which may or may not be associated with loss of awareness. [PMID:19469840]
Exact source: HP:0032678

Members (8):
AP2M1, BAIAP2, DHFR, KCNQ2, KCNQ3, PRRT2, SCN2A, SCN8A
